Organism: Homo sapiens
Source: Human Phenotype Ontology gene annotations

Genes with this phenotype in their diseases (2):
- RARB (retinoic acid receptor beta): microphthalmia, syndromic 12 (OMIM:615524, occasional)
- STRA6 (signaling receptor and transporter of retinol STRA6): microphthalmia, syndromic 9 (OMIM:601186)

Phenotype: Hypoplastic left atrium
Underdeveloped, small left heart atrium
Identifier: HP:0005156
Synonyms: Left atrium hypoplasia; Underdeveloped left heart atrium
Parent terms: is a Abnormal left atrium morphology
